Phenotype: Choroid thickening
Species: Homo sapiens
Database: Human Phenotype Ontology gene annotations
Description: A condition characterized by an abnormal increase in the thickness of the choroid, which may be associated with various ocular or systemic conditions. Choroid thickening can be measured using imaging techniques such as optical coherence tomography (OCT).
Identifier: HP:6001181
Synonyms: Increased choroidal thickness; Pachychoroid; Thickened choroid
Parent terms: is a Abnormal choroid morphology

Genes with this phenotype in their diseases (1):
- GON4L (gon-4 like): Li-Takada-Miyake syndrome (OMIM:621212, 1/1)
